Organism: Mus musculus
Source: Gene Ontology annotations
Aspect: biological process
Further genes annotated only to more specific terms: 408
Evidence codes: IBA biological aspect of ancestor; IEA electronic annotation; IGI genetic interaction; ISO sequence orthology

Genes annotated directly (6):
- Pard3 (par-3 family cell polarity regulator): acts upstream of or within, IGI with Rock1 PMID:21685893; IGI with Frmd6 PMID:21685893
- Cnn2 (calponin 2): acts upstream of or within, ISO PMID:16236705
- Frmd6 (FERM domain containing 6): acts upstream of or within, IGI with Rock1 PMID:21685893; IGI with Pard3 PMID:21685893
- Rock1 (Rho-associated coiled-coil containing protein kinase 1): acts upstream of or within, IGI with Pard3 PMID:21685893; IGI with Frmd6 PMID:21685893
- Myh9 (myosin, heavy polypeptide 9, non-muscle): involved in, IEA
- Abracl (ABRA C-terminal like): involved in, IBA

GO term: regulation of actin filament-based process
Any process that modulates the frequency, rate or extent of any cellular process that depends upon or alters the actin cytoskeleton.
Identifier: GO:0032970
Parent terms: is a regulation of cellular process
Regulates: regulates actin filament-based process
Child terms with annotated genes: regulation of actin cytoskeleton organization (361); regulation of actin filament-based movement (53); regulation of actin filament severing (2)
